Organism: Homo sapiens
Source: Enrichr library Rummagene signatures
Set type: gene sets mined from supplementary tables of open-access papers
Resource: https://rummagene.com/

Labelled down (1663):
A4GALT, ABCB11, ABCB8, ABCC4, ABHD17C, ABHD5, ABLIM1, ABTB3, ACOT11, ACOT4, ACOXL, ACTG1, ACTG2, ACTL10, ACVR2B, ADA, ADAM12, ADAM21, ADAMTS14, ADAMTS6, ADAP2, ADAT3, ADCK2, ADCY1, ADCY9,
ADD2, ADGRA3, ADGRE2, ADGRE5, ADGRF4, ADGRG2, ADH1A, ADH1B, ADH1C, ADM, ADRA2C, ADTRP, AFAP1L2, AGPAT2, AGPAT5, AHCY, AIF1L, AJUBA, AK6, AKR1B1, AKR1C1, AKR1C2, AKR1C3, AKR1C4, ALDH1A3,
ALG10, ALG10B, ALG14, ALG3, ALG6, ALG8, ALKBH2, ALOXE3, ALPG, ALPI, ALPK3, ALPP, ALS2CL, AMBN, AMH, AMIGO2, AMOTL1, AMTN, ANKRD1, ANKRD13C, ANKRD22, ANKRD42, ANKRD50, ANKS6, ANO1,
ANTKMT, ANXA3, AOC2, AP1M2, AQP3, AR, ARC, ARHGAP10, ARHGAP22, ARHGAP8, ARHGDIB, ARHGEF10L, ARHGEF16, ARL4A, ARL4C, ARL4D, ARMC6, ARNT2, ARRDC4, ARSI, ARTN, ASCL2, ASDURF, ASF1B, ASL,
ASPHD2, ASPNAT, ASS1, ATAD2, ATAD3A, ATAD3B, ATAD3C, ATF3, ATG101, ATG4C, ATP13A2, ATP13A5, ATP1A3, ATP1B1, ATP2C2, ATP5F1B, ATP5F1D, ATP5PB, ATP6V0B, ATP6V1E2, ATPSCKMT, AURKB, AVEN, AVPI1, AXL,
B3GALT6, B3GNT3, B3GNT4, B4GALNT4, B4GALT1, BAIAP2L1, BAIAP2L2, BARX2, BCL11A, BCL2, BCL2L10, BCL2L12, BCS1L, BDNF, BEGAIN, BEND3, BEX1, BEX2, BICDL2, BIK, BLCAP, BLOC1S5, BMI1, BMP2, BMP4,
BMP5, BNC1, BNIP5, BOLA2, BOLA2B, BOP1, BRI3BP, BSCL2, BSPRY, BTG2, BTG4, BTNL9, BYSL, C1QBP, C2CD4D, CA9, CACNG4, CAD, CALB1, CALM2, CAMK1G, CAMK2N1, CAMSAP3, CARD10, CARS2,
CASD1, CATSPER1, CATSPERZ, CAV1, CAV2, CBARP, CBLC, CBS, CBX2, CCBE1, CCDC68, CCDC85C, CCIN, CCL20, CCNE1, CCNQ, CCR10, CCR4, CD101, CD177, CD24, CD33, CD6, CD70, CD79A,
CDC20, CDC25A, CDC42BPG, CDC42EP1, CDC42EP5, CDC45, CDC50B, CDCA5, CDCA7, CDCA8, CDH1, CDH2, CDH24, CDH3, CDH7, CDK1, CDK5R2, CDK6, CDKN1C, CDON, CDS1, CDT1, CEACAM1, CEACAM5, CEACAM6,
CEACAM7, CEBPA, CEBPB, CENPM, CEPT1, CERK, CFAP141, CFAP54, CFD, CGB1, CGB2, CGB3, CGB5, CGB7, CGB8, CGN, CH25H, CHAC2, CHD7, CHORDC1, CHST11, CHST15, CHST3, CIART, CIC,
CIDEC, CISH, CITED4, CKB, CKMT1A, CKMT1B, CLCN4, CLDN11, CLDN4, CLDN7, CLDN8, CLN6, CLOCK, CLPP, CMTM4, CMTM8, CNIH1, CNN2, CNTF, CNTNAP2, COBL, COL11A2, COL15A1, COL6A3, COMMD3,
COMMD3-BMI1, CORO1A, CORO2B, CORO7, COTL1, COX15, CPA4, CPEB1, CPTP, CRB3, CRLS1, CRYBA2, CRYBB2, CRYBG2, CSF2, CSGALNACT1, CSRNP1, CSRP1, CST6, CTAGE1, CTAGE15, CTAGE4, CTAGE6, CTAGE8, CTAGE9,
CTDSPL, CTH, CTPS1, CTSC, CTU1, CTU2, CWH43, CXCL1, CXCL2, CXCL3, CXCL5, CXCL6, CXCR3, CXCR4, CXXC5, CYB561A3, CYB5R2, CYB5R5, CYC1, CYCS, CYP1A1, CYP1B1, CYP24A1, CYP26B1, CYP27B1,
CYP2E1, CYP2S1, CYP7B1, CYTH4, DAB1, DAGLA, DAGLB, DAPK3, DAPP1, DAW1, DBP, DCLRE1B, DCPH1, DCTPP1, DCUN1D5, DDAH1, DDN, DDR1, DDX56, DENND1C, DENND2D, DESI2, DEXI, DGAT2, DHDH,
DHRS9, DIO2, DIO3, DKK1, DKK3, DLL1, DLL3, DLL4, DLX1, DLX2, DLX3, DMBT1, DMKN, DNAAF3, DNAH17, DNAH3, DNAJA4, DNAJC5, DNM3, DOHH, DOK1, DOK7, DONSON, DPAGT1, DPH1,
DPH2, DPY19L2, DPY19L2P1, DPY19L2P2, DSCC1, DSE, DSEL, DTNB, DTX4, DUSP1, DUSP10, DUSP14, DUSP15, DUSP2, DUSP4, DUSP7, DUSP8, DUSP9, DUT, DVL1, DVL1P1, DYSF, E2F1, E2F2, EBPL,
EDN2, EDNRA, EEF1A2, EEF1AKMT4, EEF1D, EEF2KMT, EFEMP1, EFNA1, EFNA4, EFNB2, EGFL6, EGFL7, EGFR, EGLN3, EGR1, EGR4, EHF, EIF3K, EIF6, ELF4, ELFN1, ELFN2, ELL2, ELMO3, ELOVL2,
ELP5, EMC6, EMD, EN2, ENAM, ENC1, ENO3, ENOX1, ENPP5, ENTPD2, ENTPD3, ENTPD8, ENTR1, EPAS1, EPB41L4B, EPCAM, EPHA1, EPHB2, EPHX4, EPN3, EPPK1, EPS8L1, ERCC6, ERFE, ERI3,
ERICH2, ESPN, ESR1, ESRP1, ESRP2, ESRRA, ETS1, EVA1A, EVA1C, EVX1, EXO1, EXOSC5, F12, F3, FA2H, FAH, FAM107B, FAM110B, FAM131C, FAM156A, FAM156B, FAM167A, FAM168B, FAM171A2, FAM174B,
FAM187A, FAM20C, FAM216A, FAM25A, FAM25C, FAM25G, FAM81A, FAM86B1, FAM86B2, FAM89A, FANCE, FANCG, FARP1, FASTKD4, FAU, FBL, FBLN2, FBRSL1, FBXL16, FBXO4, FCMR, FER1L6, FERMT1, FGF19, FGF7,
FGFR3, FHIP1A, FHL2, FIBCD1, FITM2, FKBP4, FLNA, FLNC, FLRT2, FLVCR2, FMNL1, FOS, FOSB, FOXD1, FOXD2, FOXD4, FOXD4L1, FOXD4L3, FOXD4L4, FOXD4L5, FOXD4L6, FOXO6, FRAS1, FRAT2, FRMD4A,
FRMD6, FRMD7, FRMPD4, FSD2, FSTL3, FSTL4, FURIN, FXYD3, FZD8, FZD9, G0S2, GABRB3, GAD1, GADD45G, GAL, GALK1, GALNT12, GALNT14, GALR2, GAREM2, GAS2L1, GAS6, GASK1A, GASK1B, GATA2,
GATA3, GATA6, GDPD5, GEM, GEMIN4, GEMIN7, GIMAP6, GINS2, GINS3, GJB2, GJB3, GJB5, GKN2, GLB1L2, GLI2, GLP2R, GLRB, GLRX2, GLS2, GLYATL3, GNB1L, GOLGA7B, GP1BB, GPAM, GPAT3,
GPC6, GPN2, GPR157, GPR160, GPR27, GPR63, GPR68, GPR87, GPRC5A, GPRIN2, GPX1, GPX2, GRB14, GRB7, GREB1L, GRHL2, GRHL3, GRM8, GRTP1, GSTO2, GSTT2, GSTT2B, GTF2H2, GTF2H2C, GTF2H2C_2,
GTF2IRD2, GTF2IRD2B, GUCY1A1, H3-3A, H3-5, HACD1, HAS2, HBEGF, HCN2, HDGF, HEBP1, HEPHL1, HERC4, HES5, HES7, HIC1, HIKESHI, HIP1, HKDC1, HLF, HLX, HMBS, HMCN2, HMOX1, HNRNPA0,
HNRNPAB, HNRNPH2, HNRNPUL2, HOMER2, HOOK1, HOXA5, HOXA7, HOXB9, HOXC10, HOXC13, HOXC5, HOXC8, HR, HS2ST1, HS3ST1, HS3ST3A1, HSD11B2, HSD17B8, HSPA12A, HSPA14, HSPB8, HSPBAP1, HSPBP1, HTR1D, HTR6,
HTRA2, HTRA3, HYPK, ICA1, ICAM5, ID1, ID3, ID4, IDH3A, IER3, IER5, IER5L, IFFO2, IFRD1, IFRD2, IGDCC4, IGF1R, IGF2, IGFBP2, IGSF3, IGSF9, IL11, IL13RA2, IL1A, IL1R1,
IL1R2, IL1RN, IL23A, IL24, IL36RN, IL6, ILDR1, IMPA2, IMPDH1, IMPDH2, INAFM2, INKA2, INO80B, INPP4B, INPP5A, INSYN2B, INTS5, IPO5, IRF2BP2, IRF5, IRF6, IRS1, IRS2, ITGAM, ITGAV,
ITGB2, ITGB3, ITGB6, ITGB7, ITPK1, ITPKB, IVNS1ABP, JAG2, JMJD7, JPH1, JPT1, JUP, KALRN, KAZN, KBTBD11, KCNC4, KCNF1, KCNG1, KCNG3, KCNH2, KCNJ12, KCNJ15, KCNJ18, KCNK1, KCNK13,
KCNK5, KCNN1, KCNQ1, KCNS3, KDF1, KICS2, KIF21B, KIF26A, KISS1R, KLC3, KLF11, KLF13, KLF15, KLF7, KLHL35, KLK5, KLK6, KLRC2, KLRC4, KLRG2, KNDC1, KPNA7, KREMEN2, KRT16, KRT17,
KRT33A, KRT4, KRT6A, KRT6B, KRT6C, KRT7, KRT80, KRT81, KRTAP1-1, KRTAP1-3, KRTAP1-4, KRTAP1-5, KRTAP2-1, KRTAP2-2, KRTAP2-3, KRTAP2-4, KRTAP5-10, KRTAP5-2, KRTAP5-7, KRTCAP2, L1CAM, LAD1, LAGE3, LAMB3, LAMC2,
LAMC3, LARGE2, LCK, LCN2, LCP1, LDB2, LDLRAD4, LDLRAP1, LEF1, LFNG, LGR6, LHB, LHX2, LHX6, LINGO1, LLGL2, LMCD1, LNX1, LNX2, LPAR2, LPAR5, LPCAT2, LPGAT1, LPXN, LRFN1,
LRP4, LRR1, LRRC26, LRRC58, LRRC61, LRRC8C, LRRC8D, LRRN2, LRWD1, LSP1, LSR, LST1, LTB, LTBP2, LXN, LY6K, LYL1, LYPD6, LYPD6B, LYPLA2, MACC1, MAEA, MAGOHB, MAL, MALSU1,
MAP3K20, MAP6, MAP7, MAPK13, MAPK8IP2, MAPKAPK2, MARCHF3, MARCHF4, MARS2, MATK, MB, MBNL3, MBOAT1, MC5R, MCF2L, MCIDAS, MCM2, MCM4, MCM5, MCM6, MCOLN3, MCRIP2, MDFI, MED27, MEIS3,
MEIS3P1, MEIS3P2, MEMO1, MEP1A, MESP1, MEST, METRNL, METTL25B, MEX3D, MFAP3L, MFSD2A, MFSD2B, MGAT5B, MIA2, MICAL2, MICOS10-NBL1, MIEF2, MIMS1, MISP, MITF, MLF1, MLXIPL, MMD, MMP10, MMP15,
MMP28, MMP8, MMP9, MNX1, MON1A, MOXD1, MPP2, MPP3, MPZL1, MPZL2, MPZL3, MRM1, MROH6, MRPL12, MRPS12, MS4A4A, MS4A4E, MSX2, MTCH2, MTFP1, MTSS1, MUC16, MUC3A, MUC3B, MUC5AC,
MXRA8, MYBL1, MYCL, MYCLP1, MYCT1, MYH14, MYO5B, MYORG, MYPN, MYT1, NAA10, NAA38, NAALAD2, NACC2, NAGS, NAT1, NAT2, NAV1, NBL1, NCLN, NCS1, NDC1, NDFIP2, NDUFAF5, NDUFS7,
NECAB1, NECTIN4, NETO2, NEURL1B, NEURL3, NFATC1, NFATC4, NFIA, NGF, NHSL1, NID2, NIPAL3, NKD2, NKX2-8, NLE1, NLRP10, NLRP4, NMU, NNMT, NOB1, NOC2L, NOC4L, NOCT, NOD2, NOL6,
NOTCH3, NOTUM, NPM2, NPM3, NPNT, NPR3, NPW, NR1D1, NR1H4, NR2C2AP, NR2F6, NR4A3, NR5A2, NRP2, NRTN, NSMF, NT5DC2, NUAK1, NUBP2, NUDT4, NUDT8, NUP205, NUP37, NUTM2A, NUTM2B,
NUTM2D, NUTM2E, NUTM2F, NUTM2G, NXF3, NXPH4, NYNRIN, OCLN, OIP5, OLFM1, OLFM2, ONECUT2, ONECUT3, OR14A2, OR2A1, OR2A14, OR2A4, OR2A42, OR2A7, OR2W3, OR6F1, OR7E24, ORAI1, ORC5, OSGIN2,
OTOP2, OTUB2, OTUD1, OTUD7A, OVGP1, OVOL1, OVOL2, OXCT1, OXNAD1, P2RX5, P3H2, P4HA3, PABPC4, PADI1, PADI2, PAG1, PALLD, PAQR3, PAQR4, PAQR5, PBX4, PCDH1, PCDH12, PCDH19, PCED1B,
PCID2, PCK2, PDCD2L, PDE1C, PDE4B, PDE5A, PDGFC, PDK3, PDLIM2, PDXK, PDZD4, PDZRN3, PER1, PERP, PF4, PF4V1, PFKFB2, PGAP6, PGF, PGLYRP2, PICALM, PID1, PIDD1, PIGBOS1, PIK3AP1,
PIM1, PIM3, PITHD1, PITPNM3, PITX1, PKHD1L1, PKIA, PKMYT1, PKP3, PLA2G12A, PLA2G4D, PLA2G4F, PLAC1, PLEK2, PLEKHD1, PLEKHG3, PLEKHG6, PLK3, PLOD2, PLPP3, PLPP4, PLPPR5, PLSCR3, PLXNA4, PMEPA1,
PMS2, PMVK, POLD2, POLE2, POLM, POLR1E, POLR1H, POLR3K, POLRMT, POP7, PORCN, POU2F3, PPARD, PPARGC1B, PPEF1, PPFIBP2, PPIF, PPP1R14C, PPP2R2C, PRDM1, PRELID3A, PRELID3B, PRIM1, PRKAR2A, PRKDC,
PRMT3, PROC, PRODH, PROM2, PROSER2, PRPF19, PRPF8, PRPS2, PRR15L, PRR5, PRR5L, PRR7, PRRG2, PRRT4, PRSS1, PRSS2, PRSS22, PRSS3, PRSS3P2, PRSS8, PSD4, PSG1, PSG3, PSG4, PSG6,
PSG7, PSG8, PSG9, PTDSS1, PTGES, PTGFRN, PTGS1, PTP4A3, PTPRB, PTPRF, PTPRG, PTPRR, PTPRU, PUS1, PUSL1, PVRIG, PWP2, PWWP3A, RAB11FIP1, RAB11FIP4, RAB17, RAB25, RAB31, RAB33A, RAB3B,
RAB5IF, RAB6B, RABEPK, RACGAP1, RACK1, RAD51, RAE1, RAI2, RAP1GAP, RAP1GAP2, RARRES1, RASA4, RASA4B, RASAL1, RASD2, RASEF, RASL10B, RASL11B, RASSF6, RASSF7, RBBP8NL, RBM14, RBM14-RBM4, RBM24, RBM47,
RCBTB1, RCC1, RCL1, RCSD1, RDH16, REEP4, RELN, RELT, RFC3, RFLNB, RFPL1, RFPL2, RFPL3, RFPL4A, RFPL4AL1, RFTN1, RGMA, RGS14, RGS16, RGS20, RGS7, RGS7BP, RHAG, RHCG, RHOB,
RHOBTB3, RHOD, RHOV, RIMS3, RIOX1, RIPK4, RNASEH2B, RNF223, RNPEP, ROS1, RPL13, RPL13A, RPL18, RPL18A, RPL3L, RPLP0, RPLP0P6, RPLP1, RPP25, RPP40, RPS16, RPS17, RPS2, RPS5, RPS6KA4,
RPUSD1, RRAD, RRAGD, RRM2, RRP1B, RRP9, RRS1, RSPH10B, RSPH10B2, RTEL1, RTKN2, RTN4RL1, RTN4RL2, RUMY1, RUMY2, RUMY3, RUMY4, RUNX1T1, RUNX3, RUSC2, S100A14, S100A2, S100A9, S1PR1, SAC3D1,
SACK1A, SACK1F, SACK1H, SACS, SAMD1, SAMD13, SAPCD2, SCARF2, SCEL, SCG2, SCG5, SCHIP1, SCLY, SCX, SDC1, SDC4, SDCBP2, SDHD, SELE, SEMA3E, SEMA4A, SEMA6B, SEPTIN3, SERINC2, SERPINA1,
SERPINB2, SERPINB3, SERPINB4, SERPINB5, SERPINB7, SERTAD4, SETBP1, SETD7, SFXN4, SGPP2, SH2D2A, SH2D4A, SH3GL2, SH3GL3, SH3RF1, SH3YL1, SHANK2, SHANK3, SHH, SHISA2, SHISA5, SHISAL1, SHROOM2, SIGLEC6, SIVA1,
SIX2, SKA3, SKIL, SLAMF9, SLC10A3, SLC10A5, SLC16A14, SLC16A2, SLC16A6, SLC16A7, SLC19A2, SLC1A5, SLC22A1, SLC22A15, SLC22A3, SLC22A5, SLC23A2, SLC25A10, SLC25A19, SLC25A39, SLC25A5, SLC26A2, SLC27A2, SLC28A1, SLC29A1,
SLC29A3, SLC2A1, SLC31A2, SLC35F3, SLC37A2, SLC38A9, SLC39A10, SLC39A4, SLC39A8, SLC3A2, SLC43A1, SLC43A3, SLC44A3, SLC5A6, SLC66A2, SLC6A11, SLC6A7, SLC6A8, SLC7A1, SLC7A5, SLC8B1, SLC9A2, SLC9A3, SLCO3A1, SLPI,
SLX9, SMAD7, SMCO4, SMIM13, SMIM24, SMPD2, SNAI1, SNAI2, SNAPC1, SNCB, SNRNP40, SNU13, SNX10, SORBS2, SORCS2, SOWAHA, SOWAHB, SOX18, SOX21, SOX8, SP5, SPATA2L, SPDYE4, SPHK1, SPINK6,
SPINT1, SPNS1, SPOCD1, SPTB, SRM, SRMS, SRRM3, ST14, ST6GALNAC4, ST6GALNAC5, ST8SIA6, STAC, STAG3, STARD10, STEAP4, STK17B, STK26, STK32A, STK32C, STON2, STRA6, STXBP6, STYK1, STYXL1, SULT2B1,
SUMF1, SUSD4, SYK, SYN2, SYNE1, SYNPO, SYT12, SYT7, SYTL1, TACSTD2, TAF5, TAGLN, TARBP2, TAX1BP3, TBC1D2, TBC1D2B, TBC1D30, TBL1XR1, TBL3, TC2N, TCF15, TDRD9, TDRP, TEAD4, TEK,
TEKT4, TENT5B, TERT, TESC, TESMIN, TFAP2A, TFB2M, TFCP2L1, TFF1, TFF2, TFF3, TFR2, TGFA, TGFB2, TGFBI, TGFBR1, TGFBR3, TGM2, TGM4, TH, THAP11, THBD, THBS1, THOC3, THOC6,
THRB, TIGD2, TIMM17A, TIMM21, TIMM23, TIMM23B, TIMM50, TIMM8A, TINAGL1, TJP3, TKTL1, TLCD3A, TLE2, TLN2, TLX2, TM6SF1, TMC4, TMC6, TMC8, TMED8, TMEM102, TMEM117, TMEM121, TMEM125, TMEM147,
TMEM163, TMEM177, TMEM179, TMEM182, TMEM185B, TMEM191B, TMEM191C, TMEM201, TMEM238, TMEM239, TMEM245, TMEM250, TMEM255A, TMEM265, TMEM269, TMEM33, TMEM40, TMEM45B, TMEM61, TMEM74B, TMEM79, TMEM81, TMIE, TMPRSS11E, TMPRSS13,
TMPRSS15, TMX3, TNFAIP2, TNFRSF10A, TNFRSF10B, TNFRSF10C, TNFRSF10D, TNFRSF11B, TNFRSF18, TNFSF18, TNFSF9, TNIK, TNK1, TNNI1, TNNT2, TNS1, TNS4, TOMM20, TOMM22, TONSL, TOR2A, TOR3A, TP53I11, TP53I13, TP63,
TPGS1, TPM1, TPRKB, TRABD, TRAF3, TRAF4, TRAP1, TRAPPC14, TRIM28, TRIM29, TRIM47, TRIM58, TRIM7, TRIML2, TRIP6, TRMT1, TRMT61A, TRPA1, TRPM2, TRPV3, TRPV6, TSGA13, TSPAN18, TSPAN2, TTC22,
TTC39A, TTC4, TTC6, TTC7A, TTC9, TTLL12, TTLL9, TTYH1, TUB, TUBA4A, TUFT1, TXNRD2, TYRO3, UAP1, UBE2C, UBE2J2, UBE2M, UBE3C, UBE3D, UBIAD1, UBL3, UCK2, UCP2, UFSP1, UGCG,
UHRF1, UNC119B, UNC13D, UNC5A, UNC5B, UNG, UPK2, UPK3B, UPK3BL1, UPP1, URB1, URB2, USP2, USP43, UTP4, VARS1, VAV1, VAX1, VCAN, VDR, VEGFA, VGF, VGLL3, VIPR1, VSIG10,
VSIR, VSTM2L, VWA1, VXN, WASF3, WASH2P, WASH3P, WASH4P, WASH6P, WASHC1, WDR18, WDR4, WDR76, WDR77, WEE1, WNK2, WNT10A, WNT10B, WNT11, WNT4, WNT5B, WNT7B, WNT9A, WNT9B, WSCD1,
WTIP, WWC1, XIRP2, XKRX, YDJC, YIF1A, YRDC, ZBED4, ZBTB7C, ZCCHC14, ZDHHC1, ZDHHC11, ZDHHC11B, ZDHHC23, ZIC2, ZKSCAN7, ZMAT4, ZMAT5, ZNF185, ZNF316, ZNF454, ZNF488, ZNF516, ZNF524, ZNF672,
ZNF697, ZNF703, ZNF852, ZNF880, ZNG1A, ZNG1B, ZNG1C, ZNG1E, ZNG1F, ZNHIT2, ZNRD2, ZP3, ZSWIM9

Gene set: PMC9800263-mmc2.xlsx-Down In Lipo SFM Vs Electro SCM-Gene Name
Study: PMC9800263
